G75983OB
Homo sapiens, Harmonizome dataset GlyGen Glycosylated Proteins

Link: https://glygen.org/glycan/G75983OB
Set type: glycan
Association: protein-ligand (chemical) associations curated from protein association studies
Measurement: association by literature curation

Genes (231):
MRC1, NPNT, CA6, SVEP1, SPARC, PTPRG, CELSR2, DSC2, SERPINF1, APLP2, AGRN, PTPRC, FN1, A2M, PTGFRN, SEMA4C, VNN1, C4A, LAMA4, PPIB, LDLR, GOLGA8A, ALCAM, SERPINA1, B4GALT3,
CSN1S1, OLFM4, MPO, MUC5B, NRG1, ADGRF5, ATRN, IGSF8, CD34, AZGP1, FETUB, LRP2, LRPAP1, NECTIN4, PSAP, LAMC1, F3, LAMP1, EPHB3, CP, TNC, GBA1, CD36, SERPINA4, PODXL,
CFI, SLC39A6, L1CAM, CD44, ATP1B1, PRELP, ANGPTL3, ACE2, LAMP2, PROCR, ITGA5, FGL2, CFH, IFNA14, PIGR, PPIC, CACNA2D1, DCN, SLC3A2, UMOD, CREG1, CTSF, C9, TNFSF13, CFHR1,
GPNMB, IFNAR1, SERPIND1, INSL6, GLA, MAN2A1, GGT1, LUM, SEMA4D, BTD, DSG2, BTF3P11, IGHG2, PTPRM, NFASC, EPCAM, LCP1, MFGE8, VTN, ADGRG1, COL6A1, EFNA3, EGFR, GOLM1, C2,
ITGA2, PON1, PTK7, COL12A1, APOB, F2, FAM3D, CLN5, SIRPA, KRT1, MMRN1, SERPING1, IGHG1, KLK3, B3GNT2, SIRPB1, LMAN2, CNTN3, LAMB1, CHGB, GPLD1, PTGDS, SEZ6L2, AFM, MPZL1,
HSPG2, C6, AMBP, HGFAC, HP, PLXNB2, SELL, ANGPTL4, SIGLEC14, CD74, ORM1, LEPR, APOF, APMAP, CNTN1, THBS1, LRP1, ST3GAL1, COL6A2, PROM2, ITGAV, THBS3, FAM20C, PTPRF, CPD,
FOLR1, VCAN, FBN1, C4B, SERPINA10, PLOD1, GLDN, FGB, CPB2, NPTN, TIMP1, CD55, IGHG4, ITIH4, ANPEP, TM9SF3, IGHG3, SERPINC1, GNPTAB, ITIH1, CCDC138, F11, CEACAM1, PIP, SERPINA7,
VWF, NAGLU, IGHA2, QSOX1, BTN1A1, LGALS3BP, MGAM, TFRC, AMY1C, ITGB1, IGHM, F12, BGN, F8, ADGRE5, SORT1, MET, ITIH2, APOD, KLK6, CNDP1, IGF2R, CALU, KLKB1, ICAM2,
CLU, HPX, APOH, ADAM15, KNG1, GLG1, HEG1, PROM1, CHRDL2, LRG1, JCHAIN, CTSL, SERPINA3, PGLYRP2, CD59, M6PR, FZD4, AHSG, HS2ST1, JUP, SLC44A2, IGFALS, GALNT3, LTF, FMOD,
MMP1, TLR2, NBL1, ENTPD2, C1S, LCN2
